Gene set: PMC8068315-NIHMS1689264-supplement-3.xlsx-1 LowTra Up-Gene
Species: Homo sapiens
Database: Enrichr library Rummagene signatures
Study: PMC8068315
Set type: gene sets mined from supplementary tables of open-access papers
Resource: https://rummagene.com/

Labelled up (49):
ACVR1 AURKC BTK CDK10 CDK9 CTDSP2 CTDSPL DUSP29 DUSP7 DYRK4 EPHA1 GSK3B IKBKE MAP3K1 MAP3K11 MAP3K2 MAPK10 MAPK13 MAPK3 MAST2 MST1R MTMR3 MTMR4 NEK11 NLK
NME7 NPR1 PI4K2A PLPP6 PPM1F PPM1H PPP1R14A PPP1R3E PPP2R3B PPP6C PPP6R2 PPTC7 PRKD1 PSKH1 RIPK3 RPAP2 SBF2 SNRK STK38L STK40 TNIK TRIB3 TSSK4 WNK1
